# PMC3145766-pone.0022856.s007.xlsx-Down-reg-overrep-bp-BINGO-Unnamed 29

Organism: Homo sapiens
Source: Enrichr library Rummagene signatures
Set type: gene sets mined from supplementary tables of open-access papers
Resource: https://rummagene.com/

Labelled down (10):
- CEP83 (centrosomal protein 83)
- ECI1 (enoyl-CoA delta isomerase 1)
- KIFC1 (kinesin family member C1)
- LAP3 (leucine aminopeptidase 3)
- PLD2 (phospholipase D2)
- RRBP1 (ribosome binding protein 1)
- SNRPA1 (small nuclear ribonucleoprotein polypeptide A')
- SPRY1 (sprouty RTK signaling antagonist 1)
- TAGLN (transgelin)
- TMEM185B (transmembrane protein 185B)

Study: PMC3145766
